# Zika fever

Organism: Rattus norvegicus
Source: Alliance of Genome Resources disease annotations
Evidence codes: IEA electronic annotation

A viral infectious disease that has material basis in Zika virus (Orthoflavivirus zikaense), which is transmitted by Aedes aegypti mosquitoes and targets neural progenitor cells and neuronal cells in all stages of maturity and has symptom fever, has symptom rash, has symptom headaches and has symptom joint pain.

Associated genes (1):
- Stat2 (signal transducer and activator of transcription 2): implicated via orthology, IEA based on STAT2 (Hsa)

Identifier: DOID:0060478
Synonyms: Zika virus disease; Zika virus infection
Parent terms: is a Flavivirus Infections; is a Arbovirus Infections
